Organism: Mus musculus
Source: TFLink, small- and large-scale evidence

Targets (1):
- Pou5f1 (POU domain, class 5, transcription factor 1)

Transcription factor: Elp2 (elongator acetyltransferase complex subunit 2)
